# PD232035

Organism: Homo sapiens
Source: Probes & Drugs

Targets (9):
- AMPC: biochemical pActivity 4.15
- DNAB: biochemical pActivity 5.42
- FBXO3 (F-box protein 3): biochemical pActivity 4.95
- KDM4E (lysine demethylase 4E): biochemical pActivity 4.85
- KMT2A (lysine methyltransferase 2A): biochemical pActivity 4.55
- MAPT (microtubule associated protein tau): biochemical pActivity 4.7
- MEN1 (menin 1): biochemical pActivity 4.55
- RAD51 (RAD51 recombinase): biochemical pActivity 4.33
- RORC (RAR related orphan receptor C): biochemical pActivity 4.47
